PMC6547541-13059 2019 1713 MOESM2 ESM.xlsx-Eig UP-Unnamed 14
Homo sapiens, Enrichr library Rummagene signatures

Study: PMC6547541
Set type: gene sets mined from supplementary tables of open-access papers
Resource: https://rummagene.com/

Labelled up (147):
- C6 (complement C6)
- CCL20 (C-C motif chemokine ligand 20)
- CD74 (CD74 molecule)
- CITED4 (Cbp/p300 interacting transactivator with ED-rich tail 4)
- CLDN14 (claudin 14)
- CLDN4 (claudin 4)
- CNTN1 (contactin 1)
- CTSH (cathepsin H)
- CYP2C18 (cytochrome P450 family 2 subfamily C member 18)
- DAB2IP (DAB2 interacting protein)
- DBNDD1 (dysbindin domain containing 1)
- DCTPP1 (dCTP pyrophosphatase 1)
- DDX25 (DEAD-box helicase 25)
- DEFB1 (defensin beta 1)
- DNM1 (dynamin 1)
- DNM2 (dynamin 2)
- DUSP1 (dual specificity phosphatase 1)
- DUSP26 (dual specificity phosphatase 26)
- EDN2 (endothelin 2)
- EFNA1 (ephrin A1)
- ENPP2 (ectonucleotide pyrophosphatase/phosphodiesterase 2)
- EPHB6 (EPH receptor B6)
- EPS8L3 (EPS8 signaling adaptor L3)
- FAHD1 (FAH domain containing oxaloacetate decarboxylase 1)
- FGD2 (FYVE, RhoGEF and PH domain containing 2)
- FZD8 (frizzled class receptor 8)
- GALNT4 (polypeptide N-acetylgalactosaminyltransferase 4)
- GATM (glycine amidinotransferase)
- GCOM1 (GCOM1, MYZAP-POLR2M combined locus)
- GMNN (geminin DNA replication inhibitor)
- GNAO1 (G protein subunit alpha o1)
- GPR108 (G protein-coupled receptor 108)
- GRB7 (growth factor receptor bound protein 7)
- GSTK1 (glutathione S-transferase kappa 1)
- GSTP1 (glutathione S-transferase pi 1)
- HAGHL (hydroxyacylglutathione hydrolase like)
- HLA-DMB (major histocompatibility complex, class II, DM beta)
- HLA-DOA (major histocompatibility complex, class II, DO alpha)
- HLA-DQA1 (major histocompatibility complex, class II, DQ alpha 1)
- HLA-DQA2 (major histocompatibility complex, class II, DQ alpha 2)
- HLA-DQB1 (major histocompatibility complex, class II, DQ beta 1)
- HLA-DQB2 (major histocompatibility complex, class II, DQ beta 2)
- HLA-DRA (major histocompatibility complex, class II, DR alpha)
- HLA-DRB1 (major histocompatibility complex, class II, DR beta 1)
- HLA-DRB3 (major histocompatibility complex, class II, DR beta 3)
- HLA-DRB4 (major histocompatibility complex, class II, DR beta 4)
- HLA-DRB5 (major histocompatibility complex, class II, DR beta 5)
- HSPG2 (heparan sulfate proteoglycan 2)
- IER2 (immediate early response 2)
- IFIT2 (interferon induced protein with tetratricopeptide repeats 2)
- IFITM2 (interferon induced transmembrane protein 2)
- IFITM3 (interferon induced transmembrane protein 3)
- KCNJ16 (potassium inwardly rectifying channel subfamily J member 16)
- KCNMA1 (potassium calcium-activated channel subfamily M alpha 1)
- KCNQ4 (potassium voltage-gated channel subfamily Q member 4)
- KRT8 (keratin 8)
- LARP1 (La ribonucleoprotein 1, translational regulator)
- LGALS9 (galectin 9)
- LGALS9B (galectin 9B)
- LGALS9C (galectin 9C)
- LIN7B (lin-7 cell polarity scaffold B)
- LPCAT2 (lysophosphatidylcholine acyltransferase 2)
- LRRC8E (leucine rich repeat containing 8 VRAC subunit E)
- MESP2 (mesoderm posterior bHLH transcription factor 2)
- MGAT4B (alpha-1,3-mannosyl-glycoprotein 4-beta-N-acetylglucosaminyltransferase B)
- MTFP1 (mitochondrial fission process 1)
- MUC20 (mucin 20, cell surface associated)
- MYT1 (myelin transcription factor 1)
- MYT1L (myelin transcription factor 1 like)
- MYZAP (myocardial zonula adherens protein)
- NCK2 (NCK adaptor protein 2)
- NEUROD1 (neuronal differentiation 1)
- NFASC (neurofascin)
- NIPAL1 (NIPA like domain containing 1)
- NKX2-2 (NK2 homeobox 2)
- NOVA1 (NOVA alternative splicing regulator 1)
- NR6A1 (nuclear receptor subfamily 6 group A member 1)
- OSGIN1 (oxidative stress induced growth inhibitor 1)
- PF4 (platelet factor 4)
- PF4V1 (platelet factor 4 variant 1)
- PIGR (polymeric immunoglobulin receptor)
- POC1B-GALNT4 (POC1B-GALNT4 readthrough)
- POLR2M (RNA polymerase II subunit M)
- POU2F3 (POU class 2 homeobox 3)
- PPP1R14B (protein phosphatase 1 regulatory inhibitor subunit 14B)
- PROM2 (prominin 2)
- PRSS21 (serine protease 21)
- PRSS22 (serine protease 22)
- PSD (pleckstrin and Sec7 domain containing)
- PSME1 (proteasome activator subunit 1)
- PTPRN (protein tyrosine phosphatase receptor type N)
- PYCARD (PYD and CARD domain containing)
- RAB26 (RAB26, member RAS oncogene family)
- RALY (RALY heterogeneous nuclear ribonucleoprotein)
- RASSF9 (Ras association domain family member 9)
- RCC2 (regulator of chromosome condensation 2)
- RGMA (repulsive guidance molecule BMP co-receptor a)
- RGS11 (regulator of G protein signaling 11)
- RGS3 (regulator of G protein signaling 3)
- RHBDF1 (rhomboid 5 homolog 1)
- RHBDL2 (rhomboid like 2)
- RILP (Rab interacting lysosomal protein)
- RIMBP2 (RIMS binding protein 2)
- RIPPLY2 (ripply transcriptional repressor 2)
- RRAS (RAS related)
- RUNDC3A (RUN domain containing 3A)
- SBK1 (SH3 domain binding kinase 1)
- SCHIP1 (schwannomin interacting protein 1)
- SCNN1A (sodium channel epithelial 1 subunit alpha)
- SFRP5 (secreted frizzled related protein 5)
- SHMT1 (serine hydroxymethyltransferase 1)
- SIGIRR (single Ig and TIR domain containing)
- SLC38A3 (solute carrier family 38 member 3)
- SLC47A1 (solute carrier family 47 member 1)
- SLC47A2 (solute carrier family 47 member 2)
- SPNS2 (SPNS lysolipid transporter 2, sphingosine-1-phosphate)
- SPTBN4 (spectrin beta, non-erythrocytic 4)
- SRF (serum response factor)
- SSH3 (slingshot protein phosphatase 3)
- STAP2 (signal transducing adaptor family member 2)
- SV2A (synaptic vesicle glycoprotein 2A)
- SYP (synaptophysin)
- SYT7 (synaptotagmin 7)
- TAX1BP3 (Tax1 binding protein 3)
- TESC (tescalcin)
- TMC6 (transmembrane channel like 6)
- TMPRSS3 (transmembrane serine protease 3)
- TMSB4X (thymosin beta 4 X-linked)
- TRIM6 (tripartite motif containing 6)
- TRIOBP (TRIO and F-actin binding protein)
- TSPYL2 (TSPY like 2)
- TUBB4A (tubulin beta 4A class IVa)
- TXN (thioredoxin)
- UGT2B10 (UDP glucuronosyltransferase family 2 member B10)
- UGT2B11 (UDP glucuronosyltransferase family 2 member B11)
- UGT2B15 (UDP glucuronosyltransferase family 2 member B15)
- UGT2B17 (UDP glucuronosyltransferase family 2 member B17)
- UGT2B28 (UDP glucuronosyltransferase family 2 member B28)
- UGT2B4 (UDP glucuronosyltransferase family 2 member B4)
- UGT2B7 (UDP glucuronosyltransferase family 2 member B7)
- UNC13A (unc-13 homolog A)
- VEPH1 (ventricular zone expressed PH domain containing 1)
- VWC2L (von Willebrand factor C domain containing 2 like)
- WDR72 (WD repeat domain 72)
- WFS1 (wolframin ER transmembrane glycoprotein)
- ZBTB42 (zinc finger and BTB domain containing 42)
- ZFP36L2 (ZFP36 like 2 zinc finger CCCH-type)
